GO term: cell body fiber
Species: Sus scrofa
Database: Gene Ontology annotations
Description: A neuron projection that is found in unipolar neurons and corresponds to the region between the cell body and the point at which the single projection branches.
Identifier: GO:0070852
Synonyms: cell body fibre
Parent terms: is a neuron projection
Aspect: cellular component
Evidence codes: IEA electronic annotation

Genes annotated directly (1):
- SPTBN4 (spectrin beta, non-erythrocytic 4): located in, IEA
